Organism: Homo sapiens
Source: Harmonizome dataset CTD Gene-Disease Associations
Set type: disease
Association: gene-disease associations by manual literature curation
Measurement: association by literature curation

Genes (25):
- POMC (proopiomelanocortin)
- CASP3 (caspase 3)
- TNF (tumor necrosis factor)
- CYP3A4 (cytochrome P450 family 3 subfamily A member 4)
- F2 (coagulation factor II, thrombin)
- BAX (BCL2 associated X, apoptosis regulator)
- PRL (prolactin)
- CYP1A2 (cytochrome P450 family 1 subfamily A member 2)
- CYP3A5 (cytochrome P450 family 3 subfamily A member 5)
- RRM2 (ribonucleotide reductase regulatory subunit M2)
- ABCB1 (ATP binding cassette subfamily B member 1)
- RELA (RELA proto-oncogene, NF-kB subunit)
- FAS (Fas cell surface death receptor)
- PARP1 (poly(ADP-ribose) polymerase 1)
- TNFSF10 (TNF superfamily member 10)
- PTGS2 (prostaglandin-endoperoxide synthase 2)
- CTSL (cathepsin L)
- CCL2 (C-C motif chemokine ligand 2)
- ATF3 (activating transcription factor 3)
- CXCL8 (C-X-C motif chemokine ligand 8)
- IL10 (interleukin 10)
- ABCC1 (ATP binding cassette subfamily C member 1 (ABCC1 blood group))
- NR1I2 (nuclear receptor subfamily 1 group I member 2)
- CASP8 (caspase 8)
- VCAM1 (vascular cell adhesion molecule 1)

Gene set: Facial Paralysis
Link: http://ctdbase.org/detail.go?type=disease&acc=MESH:D005158
